Organism: Mus musculus
Source: Enrichr library MGI Mammalian Phenotype Level 4 2024
Set type: genes associated with a phenotype
Resource: http://www.informatics.jax.org/

Genes (12):
Brd2, Phox2b, Crkl, Polb, Egr2, Ptk7, Rdh10, Arhgap35, Tbx1, Nedd4, Aldh1a2, Tfap2a

Set: Abnormal Vagus Ganglion Morphology MP:0001100
